Organism: Homo sapiens
Source: Harmonizome dataset TargetScan Predicted Nonconserved microRNA Targets
Set type: microRNA
Association: target gene-microRNA associations predicted using nonconserved miRNA seed sequences
Measurement: association by computational motif search

Genes (559):
VPS52, VAC14, CASP9, HNRNPA1, PFAS, DMAC2, GPRC5A, IMPDH1, NLRP4, ZNF774, POFUT1, ARHGEF18, RAD21, MXRA8, RHOXF2B, SUMO1, TDRD10, GAB2, CLDN7, RHOXF2, SHISA9, PRIM2, ZFP3, PITPNM1, ACLY,
AGO4, GBGT1, TRAT1, SEC24C, LCE2D, OTOA, RHOH, SETD9, PBX1, AHNAK2, ALDH16A1, WDR43, CDRT15P3, ULK3, GNG4, TMEM150A, AJAP1, FOXM1, DEGS2, EPX, AQP8, EPHA1, LINC03124, FBXO34, ARF3,
SLC12A4, TTC9, ARAP1, MTARC1, IRF6, IL27RA, MPL, PTPRH, SMR3B, TUSC2, FRZB, ANHX, PRLR, PPP6R2, ACP7, PPP1R1C, BCL7B, SPTBN4, SLC2A3, SLC2A14, UNC5CL, ELP3, LYPD8, RPP30, TNFRSF6B,
GCM1, NCAM1, ZC3HAV1, HTR3B, FECH, PCSK4, INCA1, RUSC1-AS1, RALGAPA2, FGFRL1, KIT, TM7SF2, PFKFB1, SPINDOC, CLCN2, PRELID2, AP2S1, SLC44A4, GALK2, LYRM4, IDH3G, ACTR1A, COTL1, CWC15, DHX37,
PRELID1, PLEKHS1, GNG3, ZNF816-ZNF321P, RCCD1, GFAP, ESPN, MARK2, RASSF2, LST1, FJX1, PNPLA5, ABCB9, ALPI, PRKCG, FOXN4, BTG2, PGLYRP1, CC2D1A, POU2F2, CDH23, OCRL, VPS51, CTSF, TMEM92,
CLCNKA, ATP6V1B1, CLCNKB, SYP, OBSL1, MCU, CDC42EP5, ZBTB47, KCNIP2, CPLX2, TNS2, PPM1F, SIGLEC14, DCAF12, FGF17, NOL12, HTT, DUOX1, ZNF395, COL8A2, PDE6G, KDM4B, GINS3, GOLGA1, TNXB,
TLR6, CHD2, BGN, AP2A2, HSPA12B, ALPK3, DPYSL5, PRKAR2A, SFTPA1, EXOC3, C1QTNF2, NPY4R, IL17REL, ADAM8, CRLF1, MCAM, ALPP, RAPGEF3, VSX2, LYPD5, EVI5L, ATP4A, FCER2, UBE3B, MFNG,
INPP5E, RASD2, FAM234A, ARF1, ZNF516, RNF166, ALG12, RBMS2, PCBP4, SLA2, SLC7A1, SNAP91, PTPRN2, ATAD3A, SLC17A9, RNMT, C2orf72, LEF1, COG5, OSCAR, USH1G, CDK19, P3H4, REG4, TBC1D3H,
SFTPA2, TMEM41A, ZNF396, AIFM2, CACNA1A, ARPC4-TTLL3, NOMO1, ARPIN-AP3S2, NOMO2, UBN1, DPYSL4, AP3S2, TNS3, NOMO3, PPFIA4, MYOZ3, FHDC1, CUX1, STAC2, ZDHHC8, FNDC8, F2R, PPARGC1A, LRP1, ESS2,
ENAH, P2RY11, CREB3L1, EPOP, COL5A1, PPAN-P2RY11, SH3GLB2, ZNF707, HSPB7, RAB15, WBP1L, AMBRA1, CBX2, C15orf62, FAM153B, ZPBP2, SORBS3, BHLHE40, ADGRG5, FAM151B, VENTX, KIF21B, ASB6, OTUB2, GLYCTK,
STAR, CPSF7, MROH6, RTEL1, WNT7B, DAB2IP, FZR1, NKX2-3, TNNT2, TPD52L2, GRHL2, RXFP3, CCDC140, GSKIP, RNPS1, AKT2, KSR1, POTEM, MIDN, VPS37D, TGM2, FMN1, UCK1, SAP30L, TFAP4,
SLC25A22, CCDC149, CYB5R3, STXBP1, RAB11FIP3, IL2RG, ZIC4, MAX, MTMR2, PANX1, ANKRD12, ZNF518B, NARS2, GIN1, RALGDS, CIC, SH3BGRL2, FOXK1, EFNA2, ZNF468, NKX3-1, C3orf36, LIMD2, STK32B, GTF2H5,
ZNF563, FUT7, LINC02908, UBL4A, KCNK2, ATAT1, ADARB2, ZSCAN2, UBE2L3, KLHL3, TRIM58, FAH, RNF222, PIP4K2B, HIRIP3, HIC1, CCDC191, KRTAP1-3, NOS1, SIDT2, CLMN, HES2, DMWD, INO80D, ADM2,
USB1, SOBP, SLC71A2, ATG9B, SAP130, GSTM3, FTO, TBC1D23, EIF2AK1, DPP9-AS1, FAF2, PFN1, LSM14B, CRELD1, CTNS, HAUS5, SEZ6L, COPA, OSBPL10, PRSS23, AFF2, GRAP, SEMA4D, N4BP2L1, KLLN,
ARL17A, EFHD2, SLAMF6, SEMA5A, CHERP, SLC48A1, CRTC1, PPIAL4E, ARMC8, EOLA1, LINC03040, HPCA, VANGL2, C1QTNF8, ACTN4, KCTD11, MGP, ZBTB7A, SMIM24, PRRG3, RFX2, PPIAL4C, RELB, FAM217B, LMNA,
ENDOV, PPIAL4A, KBTBD4, NXNL2, PPIA, ZMYND10, TAF8, ABTB3, WWP2, CIAO3, MGAT3, MAPK8IP3, SLC16A2, PRDM8, PPIAL4F, SELENOV, WIZ, C22orf23, USH2A, ZBTB40, SH3RF3, GPD2, PPIAL4G, FAM169A, HAPLN4,
SRPRB, TET3, PPIAL4D, ATP1B2, JARID2, KCNC4, OPA3, TIMELESS, LOC728392, IL17C, SCLY, THSD4, NFKBID, B4GALNT1, ZNF26, SSR3, AMD1, MUL1, KLHL40, SPDEF, GATD1, CKB, F8A1, NR2F6, LCP1,
NLRP7, UQCRB, LINC02902, FAS, TNRC6C, CDA, PDX1, MAP3K14, ATG13, TXNL4B, PPP1R13L, SEPTIN8, OSBPL3, SORBS2, AACS, LRCH4, SF3B4, PAX4, CC2D1B, ERN1, CPN2, TSSK1B, SH3PXD2A, RPH3AL, FGF14,
AIG1, MAP4K1, RHOG, TOR3A, GDF11, NRSN2, GRM5, SYT9, ENTPD7, GPS1, UGGT1, LPAR5, TBXAS1, SREBF1, UBAP2, ZNF490, NR4A1, GLIS2, NPTXR, STRADB, SZRD1, KRTAP10-7, CC2D2B, CLDN2, NUDT18,
PARP11, GIMAP6, ZNF345, RRP7A, CD34, GALNT6, BCL2L13, SMC1A, ARMC7, MAT1A, COPE, NT5M, RASA4, BCL11B, YKT6, NF2, CASR, GPAM, PPP6R3, MAPK15, FOXD3, PHOSPHO1, GYPC, CKLF, KRTAP10-10,
MAPK12, SOX4, BORCS6, PAAF1, APOL4, CELF1, ANXA8L1, ITPKB, GREM1, SAE1, VAMP5, NUDT16, CAMK2D, ZNRF1, NUP210, LCN1, MYOM3, SESN2, NEUROD6, TFEB, NIPAL3, SRGN, SLC39A8, MCF2L2, ZNF319,
PCYT2, TGIF2LX, TRPM5, CT45A2, PTPN7, CT45A5, DESI1, ZC3H7B, NUAK2, FOXO3, PDZD4, CBX7, FAM53B, ARL6IP4, GP6, SPECC1L, SNX29, GPR82, INTS14, BMPR2, PRKX, FAM107A, SPAG11A, TEX19, FABP2,
TBC1D30, CCT8L2, SPSB1, SOS2, SLC38A4, CSAD, ANXA8, KLRG2, FCRLA

Gene list: hsa-miR-4664-5p
Link: http://www.targetscan.org/cgi-bin/targetscan/vert_70/targetscan.cgi?mirg=hsa-miR-4664-5p
